Cowpox virus CPXV088 protein (gene: CPXV088 CDS)
Homo sapiens, Enrichr library Virus-Host PPI P-HIPSTer 2020

Set type: human proteins that interact, or are predicted to interact, with a virus or viral protein
Resource: http://phipster.org/

Genes (17):
- STAT3 (signal transducer and activator of transcription 3)
- ATM (ATM serine/threonine kinase)
- ESR1 (estrogen receptor 1)
- YWHAE (tyrosine 3-monooxygenase/tryptophan 5-monooxygenase activation protein epsilon)
- STAT1 (signal transducer and activator of transcription 1)
- YWHAB (tyrosine 3-monooxygenase/tryptophan 5-monooxygenase activation protein beta)
- SFN (stratifin)
- ELAVL1 (ELAV like RNA binding protein 1)
- CDK2 (cyclin dependent kinase 2)
- YWHAZ (tyrosine 3-monooxygenase/tryptophan 5-monooxygenase activation protein zeta)
- GRB2 (growth factor receptor bound protein 2)
- SRC (SRC proto-oncogene, non-receptor tyrosine kinase)
- CSNK2A1 (casein kinase 2 alpha 1)
- YWHAH (tyrosine 3-monooxygenase/tryptophan 5-monooxygenase activation protein eta)
- YWHAG (tyrosine 3-monooxygenase/tryptophan 5-monooxygenase activation protein gamma)
- BRCA1 (BRCA1 DNA repair associated)
- YWHAQ (tyrosine 3-monooxygenase/tryptophan 5-monooxygenase activation protein theta)
